PMC4291046 F1
Homo sapiens, Enrichr library PFOCR Pathways 2023

Study: PMC4291046
Set type: genes read from a pathway figure of a published paper
Resource: https://pfocr.wikipathways.org/

Genes (14):
- MTOR (mechanistic target of rapamycin kinase)
- AKT1 (AKT serine/threonine kinase 1)
- TNF (tumor necrosis factor)
- IKBKB (inhibitor of nuclear factor kappa B kinase subunit beta)
- TSC1 (TSC complex subunit 1)
- SOCS2 (suppressor of cytokine signaling 2)
- IRS2 (insulin receptor substrate 2)
- IRS1 (insulin receptor substrate 1)
- IL6 (interleukin 6)
- PTEN (phosphatase and tensin homolog)
- SOCS1 (suppressor of cytokine signaling 1)
- IL4 (interleukin 4)
- TSC2 (TSC complex subunit 2)
- IL10 (interleukin 10)
